Organism: Saccharomyces cerevisiae S288C
Source: Saccharomyces Genome Database phenotype annotations

Genes whose perturbation gives this phenotype (2):
- PLC1 (phosphatidylinositol phospholipase C): null, classical genetics, hypoosmotic shock, no change in the levels of PtdIns(4,5)P2 compared to a decrease in wt PMID:14625296
- STT4 (1-phosphatidylinositol 4-kinase STT4): null, classical genetics, hypoosmotic shock, no change in already low levels of PtdIns(4,5)P2 compared to a decrease in wt PMID:14625296

Phenotype: chemical compound accumulation: abnormal (1-phosphatidyl-1D-myo-inositol 4,5-bisphosphate)
Parent terms: is a chemical compound accumulation: abnormal
